Organism: Homo sapiens
Source: Enrichr library lncHUB lncRNA Co-Expression
Set type: genes whose expression correlates most with the named gene across public RNA-seq samples
Resource: https://amp.pharm.mssm.edu/lnchub/

Genes (100):
- ADGRB2 (adhesion G protein-coupled receptor B2)
- BSN (bassoon presynaptic cytomatrix protein)
- C2orf80 (chromosome 2 open reading frame 80)
- CACNG8 (calcium voltage-gated channel auxiliary subunit gamma 8)
- CALM1 (calmodulin 1)
- CALM3 (calmodulin 3)
- CAMK2A (calcium/calmodulin dependent protein kinase II alpha)
- CAMKV (CaM kinase like vesicle associated)
- CCDC192 (coiled-coil domain containing 192)
- CCK (cholecystokinin)
- CDX2 (caudal type homeobox 2)
- CERS1 (ceramide synthase 1)
- CHN1 (chimerin 1)
- CKB (creatine kinase B)
- CLIP2 (CAP-Gly domain containing linker protein 2)
- CNR1 (cannabinoid receptor 1)
- CNTNAP1 (contactin associated protein 1)
- CREG2 (cellular repressor of E1A stimulated genes 2)
- CST3 (cystatin C)
- CYP46A1 (cytochrome P450 family 46 subfamily A member 1)
- DBX2 (developing brain homeobox 2)
- DDN (dendrin)
- DENND2A (DENN domain containing 2A)
- DIRAS2 (DIRAS family GTPase 2)
- DNAJC6 (DnaJ heat shock protein family (Hsp40) member C6)
- DNM1 (dynamin 1)
- DPF1 (double PHD fingers 1)
- DPP10 (dipeptidyl peptidase like 10)
- ELMOD1 (ELMO domain containing 1)
- ENC1 (ectodermal-neural cortex 1)
- ERC2 (ELKS/RAB6-interacting/CAST family member 2)
- FAM131B (family with sequence similarity 131 member B)
- FOXG1 (forkhead box G1)
- GABRA4 (gamma-aminobutyric acid type A receptor subunit alpha4)
- GDF1 (growth differentiation factor 1)
- GRIN1 (glutamate ionotropic receptor NMDA type subunit 1)
- GRIN2B (glutamate ionotropic receptor NMDA type subunit 2B)
- GRM3 (glutamate metabotropic receptor 3)
- HCRT (hypocretin neuropeptide precursor)
- HPCA (hippocalcin)
- HPCAL4 (hippocalcin like 4)
- HTR2A (5-hydroxytryptamine receptor 2A)
- HTR5A (5-hydroxytryptamine receptor 5A)
- KCNA2 (potassium voltage-gated channel subfamily A member 2)
- KCNIP1 (potassium voltage-gated channel interacting protein 1)
- KCNJ4 (potassium inwardly rectifying channel subfamily J member 4)
- KCNS2 (potassium voltage-gated channel modifier subfamily S member 2)
- KCNV1 (potassium voltage-gated channel modifier subfamily V member 1)
- KIF5A (kinesin family member 5A)
- LY6G6D (lymphocyte antigen 6 family member G6D)
- MAP1A (microtubule associated protein 1A)
- MLC1 (modulator of VRAC current 1)
- MT3 (metallothionein 3)
- MYT1L (myelin transcription factor 1 like)
- NAPB (NSF attachment protein beta)
- NCDN (neurochondrin)
- NEUROD6 (neuronal differentiation 6)
- NOX1 (NADPH oxidase 1)
- NRGN (neurogranin)
- OR9Q1 (olfactory receptor family 9 subfamily Q member 1)
- PACSIN1 (protein kinase C and casein kinase substrate in neurons 1)
- PANX3 (pannexin 3)
- PHF24 (PHD finger protein 24)
- PHYHIP (phytanoyl-CoA 2-hydroxylase interacting protein)
- PNMA2 (PNMA family member 2)
- PNMA8C (PNMA family member 8C)
- PRKAR1B (protein kinase cAMP-dependent type I regulatory subunit beta)
- PRKCG (protein kinase C gamma)
- PRRT2 (proline rich transmembrane protein 2)
- PSRC1 (proline and serine rich coiled-coil 1)
- PTPN5 (protein tyrosine phosphatase non-receptor type 5)
- RBFOX1 (RNA binding fox-1 homolog 1)
- RFX4 (regulatory factor X4)
- RPH3A (rabphilin 3A)
- SATB2 (SATB homeobox 2)
- SCN2A (sodium voltage-gated channel alpha subunit 2)
- SCN2B (sodium voltage-gated channel beta subunit 2)
- SEPTIN7 (septin 7)
- SLC12A5 (solute carrier family 12 member 5)
- SLC17A7 (solute carrier family 17 member 7)
- SLC1A2 (solute carrier family 1 member 2)
- SLC1A3 (solute carrier family 1 member 3)
- SLC4A10 (solute carrier family 4 member 10)
- SLC6A7 (solute carrier family 6 member 7)
- SLCO1C1 (solute carrier organic anion transporter family member 1C1)
- SMIM17 (small integral membrane protein 17)
- SMIM43 (small integral membrane protein 43)
- SNAP25 (synaptosome associated protein 25)
- SNCB (synuclein beta)
- SRI (sorcin)
- STRIP1 (striatin interacting protein 1)
- STX1B (syntaxin 1B)
- SULT4A1 (sulfotransferase family 4A member 1)
- SYN1 (synapsin I)
- SYN2 (synapsin II)
- TAFA1 (TAFA chemokine like family member 1)
- TRABD2A (TraB domain containing 2A)
- TTC9B (tetratricopeptide repeat domain 9B)
- TUBB2A (tubulin beta 2A class IIa)
- VSNL1 (visinin like 1)

Gene list: LINC01923
